Organism: Homo sapiens
Source: Enrichr library Rare Diseases AutoRIF ARCHS4 Predictions
Set type: genes associated with a disease
Resource: https://amp.pharm.mssm.edu/geneshot/

Genes (200):
LPXN, TNFRSF1B, SMAP2, NFKBIE, SPI1, PLEKHO2, SASH3, NCF1C, MAPKAPK2, OGFR, PSD4, MOB3A, HELZ2, TLR2, STAT5A, CCR1, DHX58, ARHGAP45, RHOG, UNC93B1, NCKAP1L, TGFB1, ZC3H12A, PPP1R18, CD4,
ADAM8, FMNL1, ARHGAP4, AOAH, FERMT3, RPS6KA1, TEP1, IRF5, ADPRH, TNF, ADORA2A, TCIRG1, DOCK8, LILRB3, PILRA, OAS2, PIK3AP1, EHBP1L1, SIGLEC9, MOB3C, JAK3, TAP1, STX11, FMNL3, AKNA,
LCP1, PARP14, ADA2, PIK3CD, GRK2, EPSTI1, LITAF, CTSS, GPR132, SIPA1, ELF4, VASP, MSC, KLF13, ADCY7, IRF7, RAC2, MYO1G, TYMP, HLA-DRB1, CCR5, RASSF5, CYTH1, ADGRE2, APOL3,
MX2, HLA-B, LSP1, NLRC5, PTK2B, PRKCD, CD40, FCGRT, VAV1, GMIP, SLAMF7, CYTH4, ITGAX, TFEB, CH507-9B2.1, MYO9B, IRF1, LAP3, AMPD3, ARHGAP27, SUSD6, THEMIS2, STAT6, TNFAIP2, HCLS1,
NINJ1, MAN2B1, GPSM3, HLA-A, CORO1A, ARHGAP25, ARHGAP30, IL10RA, EHD1, LGALS9, SLC43A2, PLAUR, PIM3, DUSP2, TNFRSF14, LAPTM5, SOCS1, SLAMF1, SQOR, ARID5A, TYK2, STXBP2, ZNFX1, TRIM25, CYBA,
SLC15A3, LILRB4, CTSZ, APOBR, EFHD2, PTPN1, SIGLEC1, ARAP1, TRIM22, RELB, CD53, ELL, SLC2A6, DENND1C, PIK3R5, IKZF1, LYN, PTPN6, DOCK2, LCP2, NFKB1, ISG20, PLEKHO1, APBB1IP, TRAF1,
OSCAR, NOD2, HCK, BCL3, NCF1B, PML, IL4R, WIPF1, TNIP1, CD274, IRF9, EMILIN2, CTSH, GNAI2, SBNO2, ICAM1, PARP12, CD68, NCF2, GPR84, GRAMD1A, SOCS3, RASAL3, ARHGEF1, TLR8,
CD48, TICAM1, SH3BP1, RIN3, TNFAIP8, MGAT1, GRN, NCF1, PARP10, RAPGEF1, ARRB2, NFKB2, RNF19B, PARVG, WAS, IL1RN, GBP2, RFTN1, LILRB1, LILRB2, IFI30, CD37, CSK, RUNX3, HLA-E

Gene list: Follicular dendritic cell tumor
